Organism: Sus scrofa
Source: miEAA, miRBase Cluster precursor

microRNAs (2):
- ssc-mir-29c
- ssc-mir-29b-2

microRNA set: chr9 148552438 148553084
